# GOBP_REGULATION_OF_UBIQUITIN_DEPENDENT_PROTEIN_CATABOLIC_PROCESS

Organism: Mus musculus
Source: MSigDB 2026.2.Mm, GO biological process

regulation of ubiquitin-dependent protein catabolic process

Members (185):
Agbl4, Dvl1, Ttc36, Zfp418, Ins1, Plk1, Nkd2, Akt1, Tlk2, Atg7, Shh, Lrrk2, Rpl5, Pabir2, Uchl5, Igf2bp2, L3mbtl1, Traf7, Hamp2, Rpl23, Det1, Trim39, Xpo1, Axin2, Ubxn1,
Psen1, Hipk2, Rpl11, Klhl40, Mapk9, Qrich2, Zyg11b, Usp7, Hspa1a, Foxf2, Svip, Rps7, Ube3a, Psen2, Stk33, Usp5, Laptm5, Bag5, Fbxo32, Pabir1, Zfand2a, Ins2, Hamp, Fzr1, Gclc,
Csnk2b, Gipc1, Trf, Rad23a, Dmwd, Ube2k, Paqr3, Ddrgk1, Fbxw7, Fbxw8, Usp14, Agtpbp1, Styx, Nop53, Rnf180, Fbxo38, Csnk2a2, Ube2v2, Ccdc6, Usp9x, Cbx4, Anks1, Herpud1, Ufl1, Aurka,
Set, Wnt1, Trib1, Cop1, Clu, Kat2b, Sirt2, Rad23b, Sufu, Ccar2, Pabpn1l, Trim67, Mtm1, Csnk1d, Dab2, Mapk3, Ogt, Rnf139, Trib2, Lats1, Fhit, Gsk3a, Bag6, Taf9, Smurf1,
Kat2a, Mtor, Prkn, Sgta, Usp26, Cbfa2t3, Hsp90ab1, Ccdc22, Commd1, Atxn3, Caml, Eif3h, Sirt6, Dnajb2, Il33, Cdkn2a, Gsk3b, Rchy1, Ptk2b, Zer1, Rybp, Pten, Rack1, Prmt6, Sh3rf2,
Cdc20b, Vcp, Glmn, Bcap31, Senp1, Psmd10, Phf20l1, Nub1, Trib3, Tgfb1i1, Hspbp1, Gna12, Sumo1, L3mbtl3, Stub1, Araf, Usp38, Ptk2, Cdc20, Hfe, Cdk1, Pias1, Plk2, Tmem168, Gabarap,
Gba1, Park7, Clec16a, Pbk, Socs5, Fbxo22, Wnt10b, Hspa1b, Wac, Disc1, Dda1, N4bp1, Plk3, Rbx1, Desi1, Ubqln4, Pml, Pdcl3, Csnk1a1, Wdr20rt, Csnk1e, Mapk8, Prickle1, Map1a, Bbs7,
Bcap29, Smarcc1, Axin1, Sumo3, Egf, Socs4, Mdm2, Sumo2, Sirt1, Chfr

Exact source: GO:2000058
